ibandronate pharmacodynamics pathway
Rattus norvegicus, Rat Genome Database Pathway Ontology annotations

The pathway of ibandronate-target interaction and of the biochemical or physiological responses to drug. Ibandronate is a nitrogenous bisphosphonate drug used to treat bone diseases. Genetic variations can cause differences in the response of the organism to the drug.

Identifier: PW:0002002
Parent terms: is a ibandronate drug pathway
Evidence codes: ISO sequence orthology

Genes annotated directly: ISO from SMPDB (22):
Acat2, Cyp51, Dhcr24, Ebp, Fdft1, Fdps, Ggps1, Hmgcr, Hmgcs1, Hsd17b7, Idi1, Lipa, Lss, Msmo1, Mvd, Mvk, Nsdhl, Pmvk, Sc5d, Soat1, Sqle, Tm7sf2
